Organism: Homo sapiens
Source: Enrichr library Rummagene signatures
Set type: gene sets mined from supplementary tables of open-access papers
Resource: https://rummagene.com/

Labelled down (29):
CXCL13, SLCO5A1, CCR7, TFPI, THBS1, ITGB8, EHF, CCL1, FSCN1, CCL24, FBN1, MREG, NQO1, CCL22, TVP23A, MMP7, DSG2, NR4A3, ADAM19, CD86, CRLF2, TBC1D8, PSD3, LAMP3, FABP5,
CYP1B1, FABP5P3, LRRK1, FLT3

Gene set: PMC4816531-pntd.0004570.s003.xls-LCL Vs C DOWN-Unnamed 3
Study: PMC4816531
